# Multipotent progenitor cell, Bone marrow

Organism: Homo sapiens
Source: CellMarker 2.0
Tissue: Bone marrow
Condition: normal

Marker genes (1):
- CD34 (CD34 molecule): experiment (PMID 31160568)

Cell Ontology: CL:0000837
Papers: A comprehensive single cell transcriptional landscape of human hematopoietic progenitors. Nature communications 2019 (PMID 31160568)
